# maintenance of lens transparency

Organism: Homo sapiens
Source: Harmonizome dataset GO Biological Process Annotations 2025
Set type: biological process
Association: gene-biological process associations from curated gene annotations
Measurement: association by literature curation

A homeostatic process in which the lens is maintained in a highly refractive, transparent state to allow for optimal focusing of light on the retina. (Gene Ontology, GO_0036438)

Genes (8):
- CHMP4B (charged multivesicular body protein 4B)
- FOXC1 (forkhead box C1)
- GCNT2 (glucosaminyl (N-acetyl) transferase 2 (I blood group))
- STK39 (serine/threonine kinase 39)
- VPS13B (vacuolar protein sorting 13 homolog B)
- ALDH1A1 (aldehyde dehydrogenase 1 family member A1)
- APBB2 (amyloid beta precursor protein binding family B member 2)
- MIPEP (mitochondrial intermediate peptidase)

Link: http://amigo.geneontology.org/amigo/term/GO:0036438
